Organism: Mus musculus
Source: miRecords validated targets

Validated targets (2):
- Atxn1 (ataxin 1): PMID 19169275
- Stc1 (stanniocalcin 1): PMID 19169275

microRNA: mmu-miR-101b
